Organism: Homo sapiens
Source: miEAA, GO Annotations indirect mature (part 1 of 2)

microRNAs (1751):
hsa-miR-193b-5p, hsa-miR-6511a-3p, hsa-miR-3152-3p, hsa-miR-3157-3p, hsa-miR-4434, hsa-miR-548aq-5p, hsa-miR-526b-5p, hsa-miR-3121-3p, hsa-miR-6889-3p, hsa-miR-548j-3p, hsa-miR-5695, hsa-miR-6830-5p, hsa-miR-487b-5p, hsa-miR-1248, hsa-miR-32-3p, hsa-miR-330-3p, hsa-miR-5190, hsa-miR-3133, hsa-miR-5579-3p, hsa-miR-510-5p, hsa-miR-498-5p, hsa-miR-4652-3p, hsa-miR-139-3p, hsa-miR-1244, hsa-miR-522-3p,
hsa-miR-4689, hsa-miR-4796-5p, hsa-miR-143-5p, hsa-miR-548f-5p, hsa-miR-122-5p, hsa-miR-4644, hsa-miR-3170, hsa-miR-4667-3p, hsa-miR-6783-5p, hsa-miR-661, hsa-miR-4445-3p, hsa-miR-4697-5p, hsa-miR-500a-5p, hsa-miR-4433b-3p, hsa-miR-4754, hsa-miR-5193, hsa-miR-100-5p, hsa-miR-106a-3p, hsa-miR-1237-3p, hsa-miR-585-5p, hsa-miR-4478, hsa-miR-525-5p, hsa-miR-126-5p, hsa-miR-4687-5p, hsa-miR-505-3p,
hsa-miR-541-3p, hsa-miR-4683, hsa-miR-4448, hsa-miR-6842-3p, hsa-miR-6502-3p, hsa-miR-4465, hsa-miR-548o-5p, hsa-miR-7152-3p, hsa-miR-204-5p, hsa-miR-548ar-5p, hsa-miR-2117, hsa-miR-5580-3p, hsa-miR-4311, hsa-miR-4533, hsa-miR-6079, hsa-miR-20a-5p, hsa-miR-3180-5p, hsa-miR-4769-3p, hsa-miR-224-3p, hsa-miR-486-3p, hsa-miR-5581-5p, hsa-miR-6809-3p, hsa-miR-4740-3p, hsa-miR-5008-3p, hsa-miR-6735-3p,
hsa-miR-6088, hsa-miR-513c-5p, hsa-miR-4741, hsa-miR-542-3p, hsa-miR-6875-5p, hsa-miR-5189-3p, hsa-miR-664b-3p, hsa-miR-411-5p, hsa-miR-200a-3p, hsa-miR-3150b-3p, hsa-miR-374a-5p, hsa-miR-4787-3p, hsa-miR-4472, hsa-miR-3140-3p, hsa-miR-4432, hsa-miR-6876-5p, hsa-miR-548ae-3p, hsa-miR-4692, hsa-miR-3191-5p, hsa-miR-4638-5p, hsa-miR-4676-5p, hsa-miR-4731-5p, hsa-miR-519c-5p, hsa-miR-7152-5p, hsa-miR-6860,
hsa-miR-1285-3p, hsa-miR-422a, hsa-miR-7851-3p, hsa-miR-6739-5p, hsa-miR-4685-3p, hsa-miR-514b-3p, hsa-miR-520h, hsa-miR-4661-5p, hsa-miR-4802-3p, hsa-miR-4454, hsa-miR-4760-3p, hsa-miR-548ah-5p, hsa-miR-326, hsa-miR-548b-3p, hsa-miR-374b-5p, hsa-miR-4301, hsa-miR-7113-3p, hsa-miR-6833-3p, hsa-miR-3187-5p, hsa-miR-3940-5p, hsa-miR-4789-3p, hsa-miR-6870-3p, hsa-miR-550a-5p, hsa-miR-23c, hsa-miR-7849-3p,
hsa-miR-216b-3p, hsa-miR-6824-3p, hsa-miR-6884-3p, hsa-miR-885-3p, hsa-miR-7109-5p, hsa-miR-371a-3p, hsa-miR-548a-3p, hsa-miR-128-1-5p, hsa-miR-632, hsa-miR-4649-3p, hsa-miR-6754-5p, hsa-miR-4639-3p, hsa-miR-7850-5p, hsa-miR-410-3p, hsa-miR-548ax, hsa-miR-4656, hsa-miR-222-5p, hsa-miR-3124-3p, hsa-miR-302f, hsa-miR-1306-5p, hsa-let-7g-3p, hsa-miR-4428, hsa-miR-2116-5p, hsa-miR-548bb-5p, hsa-miR-3116,
hsa-miR-4722-5p, hsa-miR-622, hsa-miR-518f-5p, hsa-miR-4501, hsa-miR-4726-3p, hsa-miR-1271-3p, hsa-miR-148a-3p, hsa-miR-520d-5p, hsa-miR-4755-5p, hsa-miR-548w, hsa-miR-1277-5p, hsa-miR-3183, hsa-miR-5581-3p, hsa-miR-4270, hsa-miR-4492, hsa-miR-1303, hsa-miR-4487, hsa-miR-3671, hsa-miR-6850-3p, hsa-miR-4684-3p, hsa-miR-15a-5p, hsa-miR-4260, hsa-miR-5007-5p, hsa-miR-3181, hsa-miR-6794-3p,
hsa-miR-568, hsa-miR-612, hsa-miR-4635, hsa-miR-21-3p, hsa-miR-527, hsa-miR-203b-3p, hsa-miR-4755-3p, hsa-miR-6124, hsa-miR-27b-3p, hsa-miR-192-5p, hsa-miR-5590-5p, hsa-miR-4650-3p, hsa-miR-1343-5p, hsa-miR-4443, hsa-miR-548av-3p, hsa-miR-1266-3p, hsa-miR-5683, hsa-miR-670-3p, hsa-miR-3689b-3p, hsa-miR-3925-5p, hsa-miR-338-3p, hsa-miR-4786-3p, hsa-miR-1266-5p, hsa-miR-765, hsa-miR-2861,
hsa-miR-6825-5p, hsa-miR-513b-5p, hsa-miR-660-3p, hsa-miR-4537, hsa-miR-5187-3p, hsa-miR-1236-5p, hsa-miR-455-3p, hsa-miR-342-3p, hsa-miR-6826-3p, hsa-miR-2113, hsa-miR-198, hsa-miR-3127-3p, hsa-miR-514a-3p, hsa-miR-1468-3p, hsa-miR-4426, hsa-miR-383-3p, hsa-miR-8086, hsa-let-7b-5p, hsa-miR-6872-3p, hsa-miR-454-3p, hsa-miR-507, hsa-miR-22-5p, hsa-miR-4430, hsa-miR-8074, hsa-miR-6071,
hsa-miR-4646-5p, hsa-miR-148b-3p, hsa-miR-6756-5p, hsa-miR-6840-3p, hsa-miR-548n, hsa-miR-6870-5p, hsa-miR-190a-3p, hsa-miR-548e-5p, hsa-miR-4313, hsa-miR-518c-5p, hsa-miR-340-3p, hsa-miR-340-5p, hsa-miR-4707-3p, hsa-miR-3192-3p, hsa-miR-6514-5p, hsa-miR-4493, hsa-miR-3689e, hsa-miR-4678, hsa-miR-613, hsa-miR-188-3p, hsa-miR-637, hsa-miR-6785-5p, hsa-miR-302d-5p, hsa-miR-3147, hsa-miR-297,
hsa-miR-302a-5p, hsa-miR-3976, hsa-miR-3907, hsa-miR-4502, hsa-miR-3155a, hsa-miR-6505-5p, hsa-miR-208b-5p, hsa-miR-22-3p, hsa-miR-548aq-3p, hsa-miR-421, hsa-miR-6807-5p, hsa-miR-652-3p, hsa-miR-3927-5p, hsa-miR-4797-5p, hsa-miR-548z, hsa-miR-483-5p, hsa-miR-6073, hsa-miR-6792-5p, hsa-miR-6791-3p, hsa-miR-4445-5p, hsa-miR-3620-3p, hsa-miR-181b-5p, hsa-miR-7107-5p, hsa-miR-137-3p, hsa-miR-6765-5p,
hsa-miR-18a-5p, hsa-miR-449b-5p, hsa-miR-1238-3p, hsa-miR-221-3p, hsa-miR-548p, hsa-miR-34c-5p, hsa-miR-6864-3p, hsa-miR-3922-3p, hsa-miR-222-3p, hsa-miR-5699-3p, hsa-miR-8054, hsa-miR-6773-3p, hsa-miR-4784, hsa-miR-520a-3p, hsa-miR-519d-5p, hsa-miR-4745-5p, hsa-miR-1208, hsa-miR-1252-3p, hsa-miR-642a-3p, hsa-miR-1913, hsa-miR-182-5p, hsa-miR-1912-3p, hsa-miR-3161, hsa-miR-548c-3p, hsa-miR-3940-3p,
hsa-miR-5692b, hsa-miR-7705, hsa-miR-4769-5p, hsa-miR-7162-3p, hsa-miR-499a-5p, hsa-miR-106a-5p, hsa-miR-6781-5p, hsa-miR-5186, hsa-miR-4666b, hsa-miR-4302, hsa-miR-329-5p, hsa-miR-562, hsa-miR-548as-5p, hsa-miR-6778-3p, hsa-miR-378a-3p, hsa-miR-6076, hsa-miR-548ap-5p, hsa-miR-4699-3p, hsa-miR-378b, hsa-miR-1292-5p, hsa-miR-151b, hsa-miR-378a-5p, hsa-miR-519b-3p, hsa-miR-506-3p, hsa-miR-6871-3p,
hsa-miR-939-5p, hsa-miR-6881-3p, hsa-miR-302d-3p, hsa-miR-5089-5p, hsa-miR-576-3p, hsa-miR-1273h-5p, hsa-miR-3135b, hsa-miR-548az-3p, hsa-miR-1267, hsa-miR-4636, hsa-miR-371a-5p, hsa-miR-18b-5p, hsa-miR-4708-5p, hsa-miR-4526, hsa-miR-8084, hsa-miR-548d-5p, hsa-miR-510-3p, hsa-miR-4763-5p, hsa-miR-7156-5p, hsa-miR-302a-3p, hsa-miR-892c-3p, hsa-miR-1915-3p, hsa-miR-6728-5p, hsa-miR-29b-3p, hsa-miR-4701-5p,
hsa-miR-6780a-3p, hsa-miR-365a-3p, hsa-miR-338-5p, hsa-miR-448, hsa-miR-4687-3p, hsa-miR-6827-5p, hsa-miR-1304-5p, hsa-miR-6503-3p, hsa-miR-548g-5p, hsa-miR-4507, hsa-miR-320c, hsa-miR-4709-5p, hsa-miR-1199-5p, hsa-miR-4701-3p, hsa-miR-593-3p, hsa-miR-7153-3p, hsa-miR-3136-5p, hsa-miR-548aj-5p, hsa-miR-7-1-3p, hsa-miR-3167, hsa-miR-23a-5p, hsa-miR-4711-5p, hsa-miR-561-3p, hsa-miR-218-5p, hsa-miR-3920,
hsa-miR-184, hsa-miR-583, hsa-miR-6816-3p, hsa-miR-5589-3p, hsa-miR-1193, hsa-let-7e-5p, hsa-miR-1228-3p, hsa-miR-6728-3p, hsa-miR-495-5p, hsa-miR-151a-5p, hsa-miR-3150a-3p, hsa-miR-4695-3p, hsa-miR-181c-5p, hsa-miR-922, hsa-miR-3202, hsa-miR-4720-5p, hsa-miR-4298, hsa-miR-6848-3p, hsa-miR-3184-5p, hsa-miR-3929, hsa-miR-214-3p, hsa-miR-4781-5p, hsa-miR-548aj-3p, hsa-miR-548g-3p, hsa-miR-7160-3p,
hsa-miR-296-3p, hsa-miR-3926, hsa-miR-548ae-5p, hsa-miR-6794-5p, hsa-miR-125a-3p, hsa-miR-221-5p, hsa-miR-127-3p, hsa-miR-6499-3p, hsa-miR-518a-5p, hsa-miR-205-5p, hsa-miR-4453, hsa-miR-4634, hsa-miR-676-3p, hsa-miR-127-5p, hsa-miR-412-3p, hsa-miR-767-5p, hsa-miR-3126-5p, hsa-miR-758-5p, hsa-miR-873-3p, hsa-miR-1227-3p, hsa-miR-603, hsa-miR-219b-3p, hsa-miR-4640-5p, hsa-miR-4677-3p, hsa-miR-3654,
hsa-miR-3914, hsa-miR-6796-3p, hsa-miR-6805-3p, hsa-miR-6780b-5p, hsa-miR-4750-3p, hsa-miR-4425, hsa-miR-6515-3p, hsa-miR-873-5p, hsa-miR-4723-5p, hsa-miR-296-5p, hsa-miR-6875-3p, hsa-miR-6777-3p, hsa-miR-519b-5p, hsa-miR-676-5p, hsa-miR-3960, hsa-miR-3663-3p, hsa-miR-600, hsa-miR-548ar-3p, hsa-miR-1295b-3p, hsa-miR-6736-5p, hsa-miR-544b, hsa-miR-4508, hsa-miR-6853-5p, hsa-miR-6888-5p, hsa-miR-6772-5p,
hsa-miR-1915-5p, hsa-miR-323b-5p, hsa-miR-4525, hsa-miR-4729, hsa-miR-6127, hsa-miR-6852-5p, hsa-miR-4710, hsa-miR-6733-5p, hsa-miR-4716-3p, hsa-miR-100-3p, hsa-miR-29c-3p, hsa-miR-548am-3p, hsa-miR-4711-3p, hsa-miR-219a-5p, hsa-miR-4736, hsa-miR-1269a, hsa-miR-889-5p, hsa-miR-744-5p, hsa-miR-6734-5p, hsa-miR-1294, hsa-miR-6747-3p, hsa-miR-5087, hsa-miR-4742-3p, hsa-miR-20b-5p, hsa-miR-4738-5p,
hsa-miR-4803, hsa-miR-609, hsa-miR-5700, hsa-miR-4475, hsa-miR-4776-3p, hsa-miR-6727-3p, hsa-miR-519e-5p, hsa-miR-7157-5p, hsa-miR-6878-5p, hsa-miR-4266, hsa-miR-1178-5p, hsa-miR-7847-3p, hsa-miR-1301-3p, hsa-miR-1914-3p, hsa-miR-891a-5p, hsa-miR-4262, hsa-miR-130a-5p, hsa-miR-369-3p, hsa-miR-4804-5p, hsa-miR-3660, hsa-miR-1182, hsa-miR-409-5p, hsa-miR-4531, hsa-miR-4684-5p, hsa-miR-890,
hsa-miR-558, hsa-miR-7113-5p, hsa-miR-1343-3p, hsa-miR-524-5p, hsa-miR-3169, hsa-miR-122b-3p, hsa-miR-196a-3p, hsa-miR-654-3p, hsa-miR-1289, hsa-miR-3120-3p, hsa-miR-488-3p, hsa-miR-6505-3p, hsa-miR-6873-5p, hsa-miR-410-5p, hsa-miR-575, hsa-miR-4463, hsa-miR-4481, hsa-miR-3680-3p, hsa-miR-3943, hsa-miR-4704-3p, hsa-miR-8087, hsa-miR-552-3p, hsa-miR-5090, hsa-miR-7150, hsa-miR-4469,
hsa-miR-6756-3p, hsa-miR-149-5p, hsa-miR-6828-3p, hsa-miR-651-3p, hsa-miR-1827, hsa-miR-4267, hsa-miR-502-5p, hsa-miR-761, hsa-miR-1226-3p, hsa-miR-1972, hsa-miR-98-5p, hsa-miR-216b-5p, hsa-miR-5693, hsa-miR-365b-5p, hsa-miR-3120-5p, hsa-miR-548d-3p, hsa-miR-6777-5p, hsa-miR-6887-5p, hsa-miR-4275, hsa-miR-6890-5p, hsa-miR-491-5p, hsa-miR-7151-5p, hsa-miR-1271-5p, hsa-miR-7160-5p, hsa-miR-8077,
hsa-miR-4767, hsa-miR-6802-3p, hsa-miR-1290, hsa-miR-4286, hsa-miR-4649-5p, hsa-miR-4662a-3p, hsa-miR-136-3p, hsa-miR-4668-3p, hsa-miR-16-1-3p, hsa-miR-7111-5p, hsa-miR-1206, hsa-let-7d-5p, hsa-miR-4271, hsa-miR-4519, hsa-miR-143-3p, hsa-miR-4438, hsa-miR-197-3p, hsa-miR-484, hsa-miR-3199, hsa-miR-3915, hsa-miR-27b-5p, hsa-miR-4666a-5p, hsa-miR-4696, hsa-miR-485-5p, hsa-miR-3171,
hsa-miR-4757-3p, hsa-miR-503-5p, hsa-miR-3665, hsa-miR-5685, hsa-miR-15b-5p, hsa-miR-3616-3p, hsa-miR-331-3p, hsa-miR-590-5p, hsa-miR-4779, hsa-miR-202-3p, hsa-miR-204-3p, hsa-miR-539-5p, hsa-miR-6887-3p, hsa-miR-329-3p, hsa-miR-518d-5p, hsa-miR-617, hsa-miR-6823-5p, hsa-miR-4650-5p, hsa-miR-215-3p, hsa-miR-133b, hsa-miR-545-5p, hsa-miR-8071, hsa-miR-7856-5p, hsa-miR-26a-1-3p, hsa-miR-130b-5p,
hsa-miR-4284, hsa-miR-8064, hsa-miR-339-5p, hsa-let-7a-2-3p, hsa-miR-2116-3p, hsa-miR-20b-3p, hsa-miR-363-5p, hsa-miR-125a-5p, hsa-miR-3692-5p, hsa-miR-378g, hsa-miR-6729-5p, hsa-miR-4269, hsa-miR-365a-5p, hsa-miR-494-5p, hsa-miR-548b-5p, hsa-miR-548i, hsa-miR-4264, hsa-miR-1471, hsa-miR-3679-5p, hsa-miR-4300, hsa-miR-1909-3p, hsa-miR-6804-3p, hsa-miR-3622b-5p, hsa-miR-644a, hsa-miR-4515,
hsa-miR-9-3p, hsa-miR-4676-3p, hsa-miR-126-3p, hsa-miR-627-3p, hsa-miR-548j-5p, hsa-miR-1908-5p, hsa-miR-367-5p, hsa-miR-4772-5p, hsa-miR-6877-3p, hsa-miR-8052, hsa-miR-135a-5p, hsa-miR-193a-5p, hsa-miR-6744-3p, hsa-miR-939-3p, hsa-miR-659-3p, hsa-miR-3122, hsa-miR-2277-3p, hsa-miR-4329, hsa-miR-648, hsa-miR-509-3p, hsa-miR-3609, hsa-miR-6771-3p, hsa-miR-548bb-3p, hsa-miR-4471, hsa-miR-6125,
hsa-miR-6878-3p, hsa-miR-6776-5p, hsa-miR-642a-5p, hsa-let-7a-5p, hsa-miR-607, hsa-miR-760, hsa-miR-30c-5p, hsa-miR-6770-5p, hsa-miR-320e, hsa-miR-146b-5p, hsa-miR-3657, hsa-miR-544a, hsa-miR-6828-5p, hsa-miR-3942-3p, hsa-miR-548x-3p, hsa-miR-645, hsa-miR-23b-3p, hsa-miR-5094, hsa-miR-1260a, hsa-miR-8055, hsa-miR-493-5p, hsa-miR-1238-5p, hsa-miR-520g-3p, hsa-miR-3163, hsa-miR-1-5p,
hsa-miR-3664-5p, hsa-miR-520c-3p, hsa-miR-187-3p, hsa-miR-6736-3p, hsa-miR-6512-3p, hsa-miR-211-5p, hsa-miR-6862-5p, hsa-miR-4714-3p, hsa-miR-513a-5p, hsa-miR-450a-1-3p, hsa-miR-1253, hsa-miR-194-3p, hsa-miR-5189-5p, hsa-miR-3938, hsa-miR-5590-3p, hsa-miR-3065-5p, hsa-miR-4520-3p, hsa-miR-520a-5p, hsa-miR-302c-5p, hsa-miR-514a-5p, hsa-miR-337-3p, hsa-miR-6869-5p, hsa-miR-6797-5p, hsa-miR-519d-3p, hsa-miR-515-3p,
hsa-miR-3689c, hsa-miR-320a-3p, hsa-miR-6890-3p, hsa-miR-3156-3p, hsa-miR-4706, hsa-miR-6738-5p, hsa-miR-26b-5p, hsa-miR-33b-3p, hsa-miR-5692c, hsa-miR-582-5p, hsa-miR-579-3p, hsa-miR-764, hsa-miR-135a-3p, hsa-miR-4288, hsa-miR-532-3p, hsa-miR-588, hsa-miR-30e-3p, hsa-miR-6797-3p, hsa-miR-7703, hsa-miR-5690, hsa-miR-6513-3p, hsa-miR-149-3p, hsa-miR-766-5p, hsa-miR-6506-5p, hsa-miR-512-3p,
hsa-miR-7158-3p, hsa-miR-6738-3p, hsa-miR-4304, hsa-miR-1237-5p, hsa-miR-640, hsa-miR-520d-3p, hsa-miR-634, hsa-miR-19b-2-5p, hsa-miR-432-5p, hsa-miR-6894-5p, hsa-miR-5197-5p, hsa-miR-5697, hsa-miR-3606-3p, hsa-miR-5580-5p, hsa-miR-1275, hsa-miR-3130-3p, hsa-miR-4768-5p, hsa-miR-6880-5p, hsa-miR-509-5p, hsa-miR-5586-3p, hsa-miR-511-5p, hsa-miR-4433a-3p, hsa-miR-5584-5p, hsa-miR-3128, hsa-miR-4758-5p,
hsa-miR-16-5p, hsa-miR-7151-3p, hsa-miR-655-3p, hsa-miR-3197, hsa-miR-3144-5p, hsa-miR-6766-3p, hsa-miR-3945, hsa-miR-370-5p, hsa-miR-449a, hsa-miR-3658, hsa-miR-4732-3p, hsa-miR-6787-5p, hsa-miR-6822-3p, hsa-miR-188-5p, hsa-miR-4671-3p, hsa-miR-1470, hsa-miR-4772-3p, hsa-miR-3198, hsa-miR-652-5p, hsa-miR-3689f, hsa-miR-30a-3p, hsa-miR-6717-5p, hsa-miR-3622a-5p, hsa-miR-330-5p, hsa-miR-641,
hsa-miR-548y, hsa-miR-4668-5p, hsa-miR-6780a-5p, hsa-miR-3688-3p, hsa-miR-3935, hsa-miR-4717-5p, hsa-miR-1324, hsa-miR-373-3p, hsa-miR-5692a, hsa-miR-128-2-5p, hsa-miR-548au-5p, hsa-miR-7974, hsa-miR-4719, hsa-miR-5588-5p, hsa-miR-1287-5p, hsa-miR-597-5p, hsa-miR-4723-3p, hsa-miR-30d-3p, hsa-miR-1-3p, hsa-miR-5093, hsa-miR-328-5p, hsa-miR-3617-5p, hsa-miR-3662, hsa-miR-429, hsa-miR-3119,
hsa-miR-4294, hsa-miR-6760-3p, hsa-miR-520b-3p, hsa-miR-4698, hsa-miR-3659, hsa-miR-6758-3p, hsa-miR-892c-5p, hsa-miR-377-3p, hsa-miR-4495, hsa-miR-4757-5p, hsa-miR-6731-5p, hsa-miR-6500-3p, hsa-miR-6846-5p, hsa-miR-556-5p, hsa-miR-1200, hsa-miR-8085, hsa-miR-4798-3p, hsa-miR-3611, hsa-miR-6831-5p, hsa-miR-6715b-5p, hsa-miR-6788-5p, hsa-miR-548ag, hsa-miR-4703-5p, hsa-miR-5591-5p, hsa-miR-362-3p,
hsa-miR-3175, hsa-miR-4747-3p, hsa-miR-3134, hsa-miR-2052, hsa-miR-3973, hsa-miR-4740-5p, hsa-miR-4659b-5p, hsa-miR-642b-3p, hsa-miR-6753-5p, hsa-miR-4446-5p, hsa-miR-6795-3p, hsa-miR-557, hsa-miR-5196-3p, hsa-miR-1229-3p, hsa-miR-1256, hsa-miR-6765-3p, hsa-miR-4524a-3p, hsa-miR-3619-5p, hsa-miR-7114-5p, hsa-miR-23a-3p, hsa-miR-4793-3p, hsa-miR-96-5p, hsa-miR-4633-5p, hsa-miR-4257, hsa-miR-646,
hsa-miR-4763-3p, hsa-miR-181d-5p, hsa-miR-6715a-3p, hsa-miR-4766-5p, hsa-miR-139-5p, hsa-miR-548ap-3p, hsa-miR-5691, hsa-miR-18a-3p, hsa-miR-3196, hsa-miR-3158-5p, hsa-miR-3529-5p, hsa-miR-653-5p, hsa-miR-4778-3p, hsa-miR-33a-5p, hsa-miR-548al, hsa-miR-4273, hsa-miR-5585-5p, hsa-miR-302b-3p, hsa-miR-363-3p, hsa-miR-1270, hsa-miR-5187-5p, hsa-miR-192-3p, hsa-miR-504-3p, hsa-miR-4477b, hsa-miR-548s,
hsa-miR-6716-5p, hsa-miR-7853-5p, hsa-miR-146a-3p, hsa-miR-6806-3p, hsa-miR-455-5p, hsa-miR-376c-3p, hsa-miR-6749-5p, hsa-miR-3911, hsa-miR-6793-3p, hsa-miR-6774-3p, hsa-miR-365b-3p, hsa-miR-548aw, hsa-miR-5587-5p, hsa-miR-548ah-3p, hsa-miR-129-1-3p, hsa-miR-105-5p, hsa-miR-6829-5p, hsa-miR-508-5p, hsa-miR-511-3p, hsa-miR-548ay-5p, hsa-miR-516b-5p, hsa-miR-8060, hsa-miR-200c-5p, hsa-miR-5011-5p, hsa-miR-6852-3p

microRNA set: G protein-coupled receptor signaling pathway (GO:0007186)
